Structure: ABalaapa
Species: Caenorhabditis elegans
Database: Alliance of Genome Resources curated wild-type expression
Description: embryonic cell
Identifier: WBbt:0006130
Parent terms: is a embryonic cell

Genes expressed here (5):
- cnd-1 (Neurogenic differentiation factor 1): (Nematoda Life Stage, in situ reporter) PMID:18587405
- egl-18 (Putative transcription factor egl-18): (Nematoda Life Stage, in situ reporter) PMID:11532911
- hlh-2 (Helix-loop-helix protein hlh-2): (Nematoda Life Stage, immunohistochemistry) PMID:9187144
- elt-6 (Transcription factor elt-6): (Nematoda Life Stage, in situ reporter) PMID:11532911
- ceh-37 (Homeobox domain-containing protein;Homeobox protein ceh-37): (Nematoda Life Stage, in situ reporter) PMID:26024448
